# mosaic variegated aneuploidy syndrome 7 with inflammation and tumor predisposition

Organism: Rattus norvegicus
Source: Alliance of Genome Resources disease annotations
Evidence codes: IEA electronic annotation

A mosaic variegated aneuploidy syndrome that is characterized by increased susceptibility to benign and malignant neoplasms beginning in early childhood that has material basis in compound heterozygous mutation in the MAD1L1 gene on chromosome 7p22.

Associated genes (1):
- Mad1l1 (mitotic arrest deficient 1 like 1): implicated via orthology, IEA based on MAD1L1 (Hsa)

Identifier: DOID:0060982
Synonyms: mosaic variegated aneuploidy syndrome 7; MVA7
Parent terms: is a mosaic variegated aneuploidy syndrome; is a Tumor Predisposition Syndrome
